Gene set: TG(24:1(15Z)/24:0/24:1(15Z))
Species: Homo sapiens
Database: Harmonizome dataset HMDB Metabolites of Enzymes
Link: http://www.hmdb.ca/metabolites/HMDB52013
Set type: metabolite
Association: protein-metabolite associations by manual literature curation
Measurement: association by literature curation

Genes (34):
DGAT2, SLC27A1, PLB1, APOA5, APOA1, LIPG, CES1, CD36, CETP, PNLIP, MOGAT2, APOE, DGAT1, MGLL, PNLIPRP1, P4HB, PNPLA4, CPT1A, LPL, APOB, CEL, LIPC, LIPF, CPT1B, APOC3,
PNPLA3, MTTP, APOA4, PNLIPRP2, MOGAT1, LIPE, LIPA, CPT2, MOGAT3
